# oligopeptidase activity

Organism: Homo sapiens
Source: Gene Ontology annotations
Aspect: molecular function
Evidence codes: IBA biological aspect of ancestor; IEA electronic annotation

Catalysis of the hydrolysis of a peptide bond in an oligopeptide, i.e. a molecule containing a small number (2 to 20) of amino acid residues connected by peptide bonds.

Genes annotated directly (2):
- MME (membrane metalloendopeptidase): enables, IEA
- PREP (prolyl endopeptidase): enables, IBA

Identifier: GO:0070012
Parent terms: is a endopeptidase activity
